abolished tRNA wobble base 5-methoxycarbonylmethyl-2-thiouridine biosynthesis
Schizosaccharomyces pombe, PomBase single-locus phenotype annotations

A cellular process phenotype observed in the vegetative growth phase of the life cycle in which the modification of a wobble base uridine residue in a tRNA to 5-methoxycarbonylmethyl-2-thiouridine is abolished.

Identifier: FYPO:0003218
Synonyms: abolished mcm5s2U34 biosynthesis; abolished thiolation and methoxycarbonylmethylation at tRNA U34; abolished tRNA U34 5-methoxycarbonylmethyl-2-thiouridine biosynthesis; abolished tRNA wobble base 5-methoxycarbonylmethyl-2-thiouridine biosynthesis during vegetative growth; tRNA wobble base 5-methoxycarbonylmethyl-2-thiouridine biosynthesis abolished
Parent terms: is a abolished tRNA modification

Genes whose perturbation gives this phenotype (3):
- elp3 (elongator complex histone acetyltransferase subunit Elp3): elp3-CC (amino_acid_mutation, Not assayed or wild type, transcript expression level) PMID:41316862; elp3delta (deletion, cell growth assay) PMID:22768388; elp3delta (deletion, Electrophoretic mobility shift assay data) PMID:23874237
- ctu2 (cytosolic thiouridylase subunit Ctu2): ctu2delta (deletion, Electrophoretic mobility shift assay data) PMID:23874237
- ctu1 (cytosolic thiouridylase subunit Ctu1): ctu1delta (deletion, Electrophoretic mobility shift assay data) PMID:23874237
